# presumptive telencephalon

Organism: Danio rerio
Source: Alliance of Genome Resources curated wild-type expression
Aspect: zebrafish anatomy

Embryonic structure that gives rise to the telencephalon.

Genes expressed here (89):
- amotl2a (angiomotin like 2a): (Segmentation:1-4 somites, RNA in situ); (Segmentation:5-9 somites, RNA in situ); 1 more
- arl4ab (ARF like GTPase 4Ab): (Segmentation:10-13 somites, RNA in situ); (Segmentation:1-4 somites, RNA in situ); 1 more
- arxa (aristaless related homeobox a): (Segmentation:1-4 somites, RNA in situ); (Segmentation:5-9 somites, RNA in situ) PMID:9256348; 2 more
- ascl1b (achaete-scute family bHLH transcription factor 1b): (Segmentation:5-9 somites, RNA in situ) PMID:7813774; (Segmentation:5-9 somites, RNA in situ) PMID:9007240
- auts2b (activator of transcription and developmental regulator AUTS2 b): (Segmentation:5-9 somites, RNA in situ) PMID:28626003
- bicra (BRD4 interacting chromatin remodeling complex associated protein): (Segmentation:10-13 somites, RNA in situ); (Segmentation:1-4 somites, RNA in situ); 1 more
- cdc25b (cell division cycle 25B): (Segmentation:10-13 somites, RNA in situ); (Segmentation:5-9 somites, RNA in situ); 1 more
- cdr2l (cerebellar degeneration related protein 2 like): (Segmentation:1-4 somites, RNA in situ); (Segmentation:5-9 somites, RNA in situ); 1 more
- cnp (2',3'-cyclic nucleotide 3' phosphodiesterase): (Segmentation:5-9 somites, RNA in situ); (Segmentation:1-4 somites, RNA in situ); 1 more
- col15a1b (collagen, type XV, alpha 1b): (Segmentation:10-13 somites, RNA in situ); (Segmentation:1-4 somites, RNA in situ); 1 more
- col18a1a (collagen type XVIII alpha 1 chain a): (Segmentation:5-9 somites, RNA in situ); (Segmentation:10-13 somites, RNA in situ); 1 more
- cxcr4b (C-X-C motif chemokine receptor 4b): (Segmentation:1-4 somites, RNA in situ); (Segmentation:5-9 somites, RNA in situ) PMID:11731248; 2 more
- cyb5d1 (cytochrome b5 domain containing 1): (Segmentation:5-9 somites, RNA in situ); (Segmentation:10-13 somites, RNA in situ); 1 more
- dla (deltaA): (Segmentation:1-4 somites, RNA in situ); (Segmentation:1-4 somites, RNA in situ) PMID:16487754; 2 more
- dmrta2 (DMRT like family A2): (Segmentation:5-9 somites, RNA in situ) PMID:22023386
- dusp6 (dual specificity phosphatase 6): (Segmentation:5-9 somites, RNA in situ) PMID:17576618
- ehd4 (EH domain containing 4): (Segmentation:5-9 somites, RNA in situ); (Segmentation:10-13 somites, RNA in situ); 1 more
- elovl6 (ELOVL fatty acid elongase 6): (Segmentation:5-9 somites, RNA in situ); (Segmentation:10-13 somites, RNA in situ); 1 more
- emx1 (empty spiracles homeobox 1): (Segmentation:1-4 somites, RNA in situ) PMID:25371059; (Segmentation:1-4 somites, RNA in situ) PMID:32702011; 1 more
- emx3 (empty spiracles homeobox 3): (Segmentation:5-9 somites, RNA in situ); (Segmentation:5-9 somites, RNA in situ) PMID:11180949; 6 more
- epha4a (eph receptor A4a): (Segmentation:10-13 somites, RNA in situ); (Segmentation:5-9 somites, RNA in situ); 1 more
- ephb4a (eph receptor B4a): (Segmentation:5-9 somites, RNA in situ); (Segmentation:10-13 somites, RNA in situ); 1 more
- etv5a (ETS variant transcription factor 5a): (Segmentation:1-4 somites, RNA in situ); (Segmentation:5-9 somites, RNA in situ); 1 more
- eya2 (EYA transcriptional coactivator and phosphatase 2): (Segmentation:5-9 somites, RNA in situ); (Segmentation:10-13 somites, RNA in situ); 1 more
- fezf2 (FEZ family zinc finger 2): (Segmentation:10-13 somites, RNA in situ); (Segmentation:1-4 somites, RNA in situ) PMID:17164418; 3 more
- fgf17 (fibroblast growth factor 17): (Segmentation:10-13 somites, RNA in situ); (Segmentation:5-9 somites, RNA in situ); 1 more
- fgf3 (fibroblast growth factor 3): (Segmentation:5-9 somites, RNA in situ) PMID:17576618
- fgf8a (fibroblast growth factor 8a): (Segmentation:10-13 somites, RNA in situ) PMID:15602699; (Segmentation:5-9 somites, RNA in situ) PMID:9671579; 3 more
- foxg1a (forkhead box G1a): (Segmentation:5-9 somites, RNA in situ) PMID:9799423; (Segmentation:1-4 somites, RNA in situ) PMID:16818451; 4 more
- fzd8a (frizzled class receptor 8a): (Segmentation:5-9 somites, RNA in situ); (Segmentation:1-4 somites, RNA in situ); 1 more
- gli3 (GLI family zinc finger 3): (Segmentation:10-13 somites, RNA in situ) PMID:15617692
- gsc (goosecoid): (Segmentation:1-4 somites, RNA in situ); (Segmentation:5-9 somites, RNA in situ); 1 more
- her12 (hairy-related 12): (Segmentation:1-4 somites, RNA in situ); (Segmentation:10-13 somites, RNA in situ); 1 more
- her15.1 (hairy and enhancer of split-related 15, tandem duplicate 1): (Segmentation:5-9 somites, RNA in situ); (Segmentation:1-4 somites, RNA in situ); 1 more
- her4.1 (hairy-related 4, tandem duplicate 1): (Segmentation:5-9 somites, RNA in situ) PMID:17134690
- her4.2 (hairy-related 4, tandem duplicate 2): (Segmentation:10-13 somites, RNA in situ); (Segmentation:1-4 somites, RNA in situ); 1 more
- her4.5 (hairy-related 4, tandem duplicate 5): (Segmentation:5-9 somites, RNA in situ); (Segmentation:1-4 somites, RNA in situ); 1 more
- her8a (hairy-related 8a): (Segmentation:5-9 somites, RNA in situ); (Segmentation:5-9 somites, RNA in situ) PMID:21586122; 4 more
- hesx1 (HESX homeobox 1): (Segmentation:10-13 somites, RNA in situ); (Segmentation:1-4 somites, RNA in situ); 2 more
- hoxc11b (homeobox C11b): (Segmentation:5-9 somites, RNA in situ); (Segmentation:1-4 somites, RNA in situ); 1 more
- il17rd (interleukin 17 receptor D): (Segmentation:1-4 somites, RNA in situ); (Segmentation:5-9 somites, RNA in situ); 2 more
- im:7137339 (im:7137339): (Segmentation:5-9 somites, RNA in situ); (Segmentation:1-4 somites, RNA in situ); 1 more
- im:7158321 (im:7158321): (Segmentation:1-4 somites, RNA in situ); (Segmentation:10-13 somites, RNA in situ); 1 more
- insm1a (INSM transcriptional repressor 1a): (Segmentation:1-4 somites, RNA in situ) PMID:16487754
- lima1a (LIM domain and actin binding 1a): (Segmentation:1-4 somites, RNA in situ); (Segmentation:10-13 somites, RNA in situ); 1 more
- lingo1b (leucine rich repeat and Ig domain containing 1b): (Segmentation:10-13 somites, RNA in situ); (Segmentation:1-4 somites, RNA in situ); 1 more
- mdkb (midkine b): (Segmentation:10-13 somites, RNA in situ); (Segmentation:5-9 somites, RNA in situ); 1 more
- mecom (MDS1 and EVI1 complex locus): (Segmentation:1-4 somites, RNA in situ) PMID:16574097; (Segmentation:5-9 somites, RNA in situ) PMID:16574097; 1 more
- meis1b (Meis homeobox 1 b): (Segmentation:10-13 somites, RNA in situ) PMID:11684652
- mpped2 (metallophosphoesterase domain containing 2b): (Segmentation:10-13 somites, RNA in situ); (Segmentation:5-9 somites, RNA in situ); 1 more
- neurog1 (neurogenin 1): (Segmentation:1-4 somites, RNA in situ); (Segmentation:10-13 somites, RNA in situ); 2 more
- nid2a (nidogen 2a (osteonidogen)): (Segmentation:5-9 somites, RNA in situ); (Segmentation:10-13 somites, RNA in situ); 1 more
- nort (notch-regulated transcript): (Segmentation:1-4 somites, RNA in situ) PMID:17085079
- noto (notochord homeobox): (Segmentation:1-4 somites, RNA in situ) PMID:17678854
- nr2e1 (nuclear receptor subfamily 2, group E, member 1): (Segmentation:5-9 somites, RNA in situ); (Segmentation:5-9 somites, RNA in situ) PMID:17127102; 2 more
- nr2f6b (nuclear receptor subfamily 2, group F, member 6b): (Segmentation:1-4 somites, RNA in situ); (Segmentation:5-9 somites, RNA in situ); 1 more
- otx1 (orthodenticle homeobox 1): (Segmentation:10-13 somites, RNA in situ) PMID:7893604; (Segmentation:5-9 somites, RNA in situ) PMID:8619954
- pax6b (paired box 6b): (Segmentation:5-9 somites, RNA in situ) PMID:17692837; (Segmentation:5-9 somites, RNA in situ); 2 more
- robo3 (roundabout, axon guidance receptor, homolog 3 (Drosophila)): (Segmentation:1-4 somites, RNA in situ); (Segmentation:5-9 somites, RNA in situ); 1 more
- rrm1 (ribonucleotide reductase M1 polypeptide): (Segmentation:10-13 somites, RNA in situ); (Segmentation:5-9 somites, RNA in situ); 1 more
- rspo3 (R-spondin 3): (Segmentation:1-4 somites, RNA in situ); (Segmentation:10-13 somites, RNA in situ); 1 more
- sb:cb176 (sb:cb176): (Segmentation:1-4 somites, RNA in situ); (Segmentation:10-13 somites, RNA in situ); 1 more
- sb:cb306 (sb:cb306): (Segmentation:10-13 somites, RNA in situ); (Segmentation:1-4 somites, RNA in situ); 1 more
- sema3fb (sema domain, immunoglobulin domain (Ig), short basic domain, secreted, (semaphorin) 3Fb): (Segmentation:10-13 somites, RNA in situ); (Segmentation:1-4 somites, RNA in situ); 1 more
- sfrp1a (secreted frizzled-related protein 1a): (Segmentation:5-9 somites, RNA in situ) PMID:16545988
- six3a (SIX homeobox 3a): (Segmentation:5-9 somites, RNA in situ) PMID:18498099
- skida1 (SKI/DACH domain containing 1): (Segmentation:10-13 somites, RNA in situ); (Segmentation:5-9 somites, RNA in situ); 1 more
- slc39a14 (solute carrier family 39 member 14): (Segmentation:1-4 somites, RNA in situ); (Segmentation:10-13 somites, RNA in situ); 1 more
- sox11a (SRY-box transcription factor 11a): (Segmentation:10-13 somites, RNA in situ); (Segmentation:1-4 somites, RNA in situ); 1 more
- sox19a (SRY-box transcription factor 19a): (Segmentation:5-9 somites, RNA in situ) PMID:21586122
- sox19b (SRY-box transcription factor 19b): (Segmentation:5-9 somites, RNA in situ); (Segmentation:5-9 somites, RNA in situ) PMID:21586122; 2 more
- sox2 (SRY-box transcription factor 2): (Segmentation:10-13 somites, RNA in situ); (Segmentation:5-9 somites, RNA in situ) PMID:21586122; 3 more
- sox3 (SRY-box transcription factor 3): (Segmentation:5-9 somites, RNA in situ); (Segmentation:5-9 somites, RNA in situ) PMID:21586122; 2 more
- sox4a (SRY-box transcription factor 4a): (Segmentation:5-9 somites, RNA in situ); (Segmentation:1-4 somites, RNA in situ); 1 more
- sp8a (sp8 transcription factor a): (Segmentation:1-4 somites, RNA in situ); (Segmentation:5-9 somites, RNA in situ); 1 more
- sp8b (sp8 transcription factor b): (Segmentation:1-4 somites, RNA in situ); (Segmentation:5-9 somites, RNA in situ); 1 more
- spry1 (sprouty homolog 1, antagonist of FGF signaling (Drosophila)): (Segmentation:1-4 somites, RNA in situ) PMID:18729221
- spry4 (sprouty homolog 4 (Drosophila)): (Segmentation:10-13 somites, RNA in situ); (Segmentation:1-4 somites, RNA in situ); 2 more
- stc2a (stanniocalcin 2a): (Segmentation:5-9 somites, RNA in situ); (Segmentation:1-4 somites, RNA in situ); 1 more
- stm (starmaker): (Segmentation:1-4 somites, RNA in situ); (Segmentation:5-9 somites, RNA in situ); 1 more
- tdgf1 (teratocarcinoma-derived growth factor 1): (Segmentation:10-13 somites, RNA in situ); (Segmentation:5-9 somites, RNA in situ); 1 more
- wnt7ba (wingless-type MMTV integration site family, member 7Ba): (Segmentation:5-9 somites, RNA in situ) PMID:21300182
- wnt7bb (wingless-type MMTV integration site family, member 7Bb): (Segmentation:5-9 somites, RNA in situ) PMID:21300182
- zbtb10 (zinc finger and BTB domain containing 10): (Segmentation:5-9 somites, RNA in situ); (Segmentation:10-13 somites, RNA in situ); 1 more
- zfp36l1a (ZFP36 like 1 zinc finger CCCH-type a): (Segmentation:10-13 somites, RNA in situ); (Segmentation:1-4 somites, RNA in situ); 1 more
- zgc:66433 (zgc:66433): (Segmentation:10-13 somites, RNA in situ); (Segmentation:5-9 somites, RNA in situ); 1 more
- zic1 (zic family member 1 (odd-paired homolog, Drosophila)): (Segmentation:5-9 somites, RNA in situ); (Segmentation:5-9 somites, RNA in situ) PMID:18762581; 3 more
- zic2a (zic family member 2 (odd-paired homolog, Drosophila), a): (Segmentation:10-13 somites, RNA in situ); (Segmentation:5-9 somites, RNA in situ); 2 more
- zic3 (zic family member 3 heterotaxy 1 (odd-paired homolog, Drosophila)): (Segmentation:10-13 somites, RNA in situ); (Segmentation:1-4 somites, RNA in situ); 1 more

Identifier: ZFA:0000571
Parent terms: is a anatomical entity; is a embryonic structure; part of neural keel
